Organism: Candida albicans SC5314
Source: Gene Ontology annotations
Aspect: biological process
Evidence codes: IBA biological aspect of ancestor

Genes annotated directly: involved in, IBA (11):
ATG12, SPO72, ATG11, ATG18, CAALFM_C210170CA, CAALFM_C405350WA, CAALFM_C103330CA, CAALFM_C109060CA, CAALFM_C100860WA, CAALFM_C201310WA, CAALFM_C403810WA

Further genes annotated to more specific terms (13):
- ATG17
- APG7 (Apg7p)
- ATG5
- VAM6
- CAALFM_C402670WA (beclin 1)
- ATG13
- ATG1 (serine/threonine protein kinase)
- CAALFM_C405620CA (uncharacterized protein)
- SNX4 (Snx4p)
- MCP1
- CAALFM_CR03220CA (cysteine protease)
- ATG9
- AUT7 (ubiquitin-like protein)

GO term: autophagy of mitochondrion
The autophagic process in which mitochondria are delivered to a type of vacuole and degraded in response to changing cellular conditions.
Identifier: GO:0000422
Parent terms: is a autophagy
Child terms with annotated genes: mitophagy (14)
